Organism: Homo sapiens
Source: Enrichr library BioPlex 2017
Set type: proteins that physically interact with the named protein or belong to its complex
Resource: http://bioplex.hms.harvard.edu/

Genes (13):
- PIK3C3 (phosphatidylinositol 3-kinase catalytic subunit type 3)
- MYO5C (myosin VC)
- ING4 (inhibitor of growth family member 4)
- CCDC93 (CCC complex scaffolding subunit CCDC93)
- KAT7 (lysine acetyltransferase 7)
- TEDC1 (tubulin epsilon and delta complex 1)
- ING3 (inhibitor of growth family member 3)
- MYO9A (myosin IXA)
- AARSD1 (alanyl-tRNA synthetase domain containing 1)
- PIK3R4 (phosphoinositide-3-kinase regulatory subunit 4)
- ING5 (inhibitor of growth family member 5)
- CCDC88A (coiled-coil and HOOK domain protein 88A)
- MEAF6 (MYST/Esa1 associated factor 6)

Gene list: PHF15
